transferase activity, transferring alkyl or aryl (other than methyl) groups
Gallus gallus, Gene Ontology annotations

Catalysis of the transfer of an alkyl or aryl (but not methyl) group from one compound (donor) to another (acceptor).

Identifier: GO:0016765
Synonyms: transferase activity, transferring alkyl or aryl groups, other than methyl groups
Parent terms: is a transferase activity
Child terms with annotated genes: glutathione transferase activity (21); hydroxymethylbilane synthase activity (1); methionine adenosyltransferase activity (3); prenyltransferase activity (16); spermidine synthase activity (1); alkylglycerone-phosphate synthase activity (1); corrinoid adenosyltransferase activity (1); tRNA-uridine aminocarboxypropyltransferase activity (2); spermine synthase activity (1); N-acylneuraminate-9-phosphate synthase activity (1); tRNA dimethylallyltransferase activity (1); 2-(3-amino-3-carboxypropyl)histidine synthase activity (2); tRNA 4-demethylwyosine alpha-amino-alpha-carboxypropyltransferase activity (1); rRNA small subunit aminocarboxypropyltransferase activity (1)
Aspect: molecular function
Evidence codes: IEA electronic annotation

Genes annotated directly: enables, IEA (9):
FDFT1, DHDDS, UBIAD1, PLEKHM2, NUS1, COX10, MMAB, FDPS, COQ2

Further genes annotated to more specific terms (44):
LOC100859645, MGST3, HPGDS, PDSS2, TSR3, SRM, GSTA4, GGPS1, FNTB, TRMT12, LOC395611, DTWD1, DPH2, GSTO2, MAT2L, MAT2L2, LANCL1, PGGT1B, GSTM2, P20137, GSTT1L, FNTA, GSTA2, MAT1A, LOC396380,
LOC107050492, NANS, AGPS, GSTA3, RABGGTB, PTAR1, GSTZ1, LTC4S, DPH1, HMBS, SMS, MGST2, GSTT1, TRIT1, MGST1, PTGES, DTWD2, PDSS1, GSTK1
